phagosome acidification
Sus scrofa, Gene Ontology annotations

Any process that reduces the pH of the phagosome, corresponding to an increase in hydrogen ion concentration.

Identifier: GO:0090383
Synonyms: phagosomal acidification
Parent terms: is a intracellular pH reduction; part of phagosome maturation
Aspect: biological process
Evidence codes: IEA electronic annotation

Genes annotated directly: involved in, IEA (4):
SLC4A7 RAB39A RAB38 RAB20
